# PD128961

Organism: Homo sapiens
Source: Probes & Drugs

Targets (4):
- MEN1 (menin 1): biochemical pActivity 5.4
- KDM4E (lysine demethylase 4E): biochemical pActivity 4.5
- ALDH1A1 (aldehyde dehydrogenase 1 family member A1): biochemical pActivity 4.4
- KMT2A (lysine methyltransferase 2A): biochemical pActivity 5.4
